CLK2 (CDC like kinase 2)
Homo sapiens, KEA3, ARCHS4.coexp library

Content: genes co-expressed with the kinase across public RNA-seq samples

Co-expressed genes (300):
ABCA7, ACIN1, ADAR, AHSA2P, AKAP17A, AKT1, ANAPC2, ANKLE2, ANKRD11, ANKRD52, ANP32A, AP3D1, APH1A, ARAP1, ARFGAP1, ARHGAP4, ARHGEF1, ARHGEF2, ASXL1, ATF4, ATN1, ATP13A1, ATXN2L, ATXN7L3, BAG6,
BAHD1, BAZ2A, BRD2, BTBD2, CABIN1, CAD, CAPN15, CARM1, CARMIL2, CCAR2, CCNL2, CDK5RAP3, CHD3, CHD4, CHERP, CHRNA10, CHTF18, CIZ1, CLASRP, CLCN7, CLTCL1, CLUH, CMTR1, CNOT3, CPSF1,
CPSF7, CREBZF, CRIP1P4, CSK, CSNK1D, CSNK1G2, CTDNEP1, DAZAP1, DCAF15, DCAF8, DDX11, DDX17, DDX23, DDX39B, DDX42, DENND4B, DHX34, DHX38, DIAPH1, DNM2, DOT1L, DUS1L, DVL3, EDC4, EEF2,
EHBP1L1, EML3, ENGASE, ENTR1, EP400, ERF, EVL, FAM193B, FBRS, FBRSL1, FBXL19, FUS, GAK, GANAB, GCN1, GGA3, GIGYF1, GLYR1, GNB2, GORASP1, GRK2, GSK3A, GTPBP2, HCFC1, HDAC10,
HDAC7, HDGF, HIRA, HNRNPA3, HNRNPAB, HNRNPD, HNRNPL, HNRNPUL1, HNRNPUL2, HSF4, HUWE1, IDUA, ILF3, INCENP, INO80E, INPPL1, INTS1, INTS3, ITGA10, KAT2A, KDM5C, KHDC4, KHNYN, KHSRP, KLHL17,
KMT2B, KMT2D, LARP1, LDB1, LENG8, LMF2, LMNB1, LRCH4, LSM14B, LZTR1, MAN2C1, MAPK8IP3, MAPKAPK2, MARK2, MAZ, MBD6, MDC1, MED12, MED15, MED25, MEN1, MGRN1, MICAL1, MINK1, MLLT1,
MLLT6, MOGS, MTA1, MTA2, MTARC2, MTCO3P16, MYBBP1A, MYO9B, NACC1, NBEAL2, NCOR2, NDOR1, NELFB, NEURL4, NOP53, NOP9, NPIPA1, NSUN5P1, NUMA1, NUP210, OGFR, OR4C10P, OR52P1, PABPC1L, PABPC4,
PABPN1, PAN2, PARP10, PATL1, PBX2, PCBP2, PCED1A, PCNX3, PHRF1, PIEZO1, PILRB, PKD1P1, PKD1P6, PKN1, PLCG1, POLD1, POLE, POM121, PPP1R12C, PPP1R9B, PPP6R1, PRKCSH, PRR12, PRR14, PRRC2A,
PRRC2B, PSD4, PTPN23, RAB35, RAPGEF1, RAVER1, RCC2, RECQL4, REPIN1, REXO1, RGL2, RHOT2, RING1, RNF44, RPL12, RPL12P7, RPL23AP42, RPL28, RPL7A, RXRB, SART1, SBF1, SBNO2, SCAF1, SCRIB,
SEC16A, SELENOO, SEPTIN9, SETD1A, SETD1B, SETD5, SF1, SF3A1, SF3A2, SFPQ, SGSM2, SH3BP1, SH3GLB2, SKIC2, SMARCD2, SMG5, SNAPC4, SNRNP70, SP1, SRCAP, SREBF2, SRRM2, SRRT, SSRP1, STAT6,
STK11, STRN4, SUGP2, SUPT6H, SYMPK, TACC3, TAF15, TAF1C, TAF4, TAOK2, TCF3, TCIRG1, TELO2, TEPSIN, TMEM259, TNPO2, TRIM28, TRRAP, TUBGCP6, TYK2, U2AF2, UBA1, UBAP2L, UBE2Q1, UBN1,
UBQLN4, UBR4, UBTF, ULK1, UPF1, USF2, USP19, VARS1, VN1R107P, WASH5P, WDR6, WDTC1, XAB2, XPO6, YBX1, ZBTB40, ZBTB7B, ZDHHC8, ZMIZ2, ZNF316, ZNF512B, ZNF598, ZNF692, ZNF865, ZSWIM8
